PLK3 (polo like kinase 3)
Homo sapiens, KEA3, PhosphoSitePlus 2021 library

Content: substrates from PhosphoSitePlus

Substrates (20):
- NPM1 (nucleophosmin 1)
- SNCB (synuclein beta)
- OCLN (occludin)
- BCL2L1 (BCL2 like 1)
- YWHAE (tyrosine 3-monooxygenase/tryptophan 5-monooxygenase activation protein epsilon)
- VRK1 (VRK serine/threonine kinase 1)
- CCNB1 (cyclin B1)
- CDC25C (cell division cycle 25C)
- JUN (Jun proto-oncogene, AP-1 transcription factor subunit)
- CALU (calumenin)
- SNCA (synuclein alpha)
- PTEN (phosphatase and tensin homolog)
- TP53 (tumor protein p53)
- TOP2A (DNA topoisomerase II alpha)
- HIF1A (hypoxia inducible factor 1 subunit alpha)
- CHEK2 (checkpoint kinase 2)
- HSP90AB1 (heat shock protein 90 alpha family class B member 1)
- ATF2 (activating transcription factor 2)
- CASP8 (caspase 8)
- CDC25A (cell division cycle 25A)
